Gene list: p24
Species: Homo sapiens
Database: Harmonizome dataset GeneRIF Biological Term Annotations
Set type: biological term
Association: gene-biological term associations from literature-supported statements describing functions of genes
Measurement: association by literature curation

Genes (16):
HLA-C, KIR2DL2, NRSN1, ABCA4, LMAN1, SGTA, SURF4, SEC31A, PCNA, ALG2, TMED10, MX1, TLR9, TLR2, DCTN2, HLA-B
